MSpapaapap
Caenorhabditis elegans, WormBase anatomy annotations

embryonic cell

Identifier: WBbt:0006418
Parent terms: is a apoptotic cell; is a embryonic cell

Genes expressed here (2):
- egl-18 (Putative transcription factor egl-18): WBPaper00004833
- elt-6 (Transcription factor elt-6): WBPaper00004833
